Macroglossia
Homo sapiens, Human Phenotype Ontology gene annotations

Increased length and width of the tongue.

Identifier: HP:0000158
Synonyms: Abnormally large tongue; Hyperplasia of the tongue; Hypertrophy of the tongue; Increased size of tongue; Large tongue; Tongue hypertrophy
Parent terms: is a Skeletal muscle hypertrophy; is a Abnormal tongue morphology
Child terms with annotated genes: Triangular tongue (1)

Genes with this phenotype in their diseases (156):
- ABCC8 (ATP binding cassette subfamily C member 8): Transient neonatal diabetes mellitus (ORPHA:99886, frequent)
- ACTB: Developmental malformations-deafness-dystonia syndrome (ORPHA:79107, very frequent)
- AFF4: Cognitive impairment-coarse facies-heart defects-obesity-pulmonary involvement-short stature-skeletal dysplasia syndrome (ORPHA:444077, occasional)
- AGA: aspartylglucosaminuria (OMIM:208400); Aspartylglucosaminuria (ORPHA:93, frequent)
- AIP: Acromegaly (ORPHA:963, very frequent)
- ALG3: ALG3-CDG (ORPHA:79321, very rare)
- ALG6: ALG6-CDG (ORPHA:79320, occasional)
- ALG8: ALG8-CDG (ORPHA:79325, occasional)
- AMPD2: pontocerebellar hypoplasia type 9 (OMIM:615809)
- ARID1A: intellectual disability, autosomal dominant 14 (OMIM:614607, 1/4)
- ARSB: mucopolysaccharidosis type 6 (OMIM:253200, 18/28)
- ATP6V1B2: Zimmermann-Laband syndrome 2 (OMIM:616455, 1/2); Zimmermann-Laband syndrome (ORPHA:3473, occasional)
- ATRX: alpha-thalassemia/impaired intellectual development syndrome, X-linked (OMIM:301040); X-linked alpha-thalassemia-intellectual disability syndrome (ORPHA:847, frequent); intellectual disability-hypotonic facies syndrome, X-linked, 1 (OMIM:309580)
- BAZ1B: Williams syndrome (ORPHA:904, very frequent)
- BUD23 (BUD23 rRNA methyltransferase and ribosome maturation factor): Williams syndrome (ORPHA:904, very frequent)
- CACHD1: Davis-Wells syndrome (OMIM:621566, 1/6)
- CCDC47: trichohepatoneurodevelopmental syndrome (OMIM:618268, 3/4)
- CDCA7: ICF syndrome (ORPHA:2268, occasional)
- CDKN1C: Beckwith-Wiedemann syndrome (OMIM:130650)
- CLIP2: Williams syndrome (ORPHA:904, very frequent)
- CPSF3: neurodevelopmental disorder with microcephaly, hypotonia, nystagmus, and seizures (OMIM:619876, 1/8)
- CRPPA: autosomal recessive limb-girdle muscular dystrophy type 2U (OMIM:616052); ISPD-related limb-girdle muscular dystrophy R20 (ORPHA:352479, frequent)
- CUL4B (cullin 4B): intellectual developmental disorder, X-linked, syndromic, Cabezas type (OMIM:300354)
- DLK1: Kagami-Ogata syndrome due to maternal 14q32.2 microdeletion (ORPHA:254528, occasional); Kagami-Ogata syndrome due to paternal uniparental disomy of chromosome 14 (ORPHA:96334, frequent)
- DNAJC30: Williams syndrome (ORPHA:904, very frequent)
- DNMT3B: ICF syndrome (ORPHA:2268, occasional); immunodeficiency-centromeric instability-facial anomalies syndrome 1 (OMIM:242860)
- DUOX2: Familial thyroid dyshormonogenesis (ORPHA:95716, occasional); Genetic transient congenital hypothyroidism (ORPHA:226316, occasional)
- DUOXA2: Familial thyroid dyshormonogenesis (ORPHA:95716, occasional)
- DVL1: autosomal dominant Robinow syndrome 1 (OMIM:180700)
- EHMT1: Kleefstra syndrome due to 9q34 microdeletion (ORPHA:96147, frequent); Kleefstra syndrome 1 (OMIM:610253, frequent)
- EIF4H (eukaryotic translation initiation factor 4H): Williams syndrome (ORPHA:904, very frequent)
- ELN: Williams syndrome (ORPHA:904, very frequent)
- ERLIN2: Recessive intellectual disability-motor dysfunction-multiple joint contractures syndrome (ORPHA:280384, frequent); Autosomal spastic paraplegia type 18 (ORPHA:209951, frequent)
- FAM20A: Enamel-renal syndrome (ORPHA:1031, occasional)
- FDX2: mitochondrial myopathy, episodic, with optic atrophy and reversible leukoencephalopathy (OMIM:251900)
- FEM1B (fem-1 homolog B): neurodevelopmental disorder with behavioral, ear, and skeletal abnormalities (OMIM:621263, 1/5)
- FIBP: Tall stature-intellectual disability-renal anomalies syndrome (ORPHA:500095, occasional); tall stature-intellectual disability-renal anomalies syndrome (OMIM:617107, 1/1)
- FKBP6: Williams syndrome (ORPHA:904, very frequent)
- FKRP (fukutin related protein): autosomal recessive limb-girdle muscular dystrophy type 2I (OMIM:607155); muscular dystrophy-dystroglycanopathy type B5 (OMIM:606612, 3/9); Congenital muscular dystrophy with cerebellar involvement (ORPHA:370959, frequent)
- FOXE1: Athyreosis (ORPHA:95713, very frequent)
- FOXG1: FOXG1 syndrome due to 14q12 microdeletion (ORPHA:261144, frequent)
- FUCA1: fucosidosis (OMIM:230000)
- GAA: glycogen storage disease II (OMIM:232300); Glycogen storage disease due to acid maltase deficiency, infantile onset (ORPHA:308552, frequent)
- GeneID:105259599: Beckwith-Wiedemann syndrome (OMIM:130650)
- GLB1: GM1 gangliosidosis type 1 (ORPHA:79255, occasional)
- GMPPB: Congenital muscular dystrophy with cerebellar involvement (ORPHA:370959, frequent)
- GNE: sialuria (OMIM:269921, 1/3)
- GNPTAB: mucolipidosis type II (OMIM:252500, 1/7)
- GNS: mucopolysaccharidosis type 3D (OMIM:252940, 1/1)
- GPC3 (glypican 3): Simpson-Golabi-Behmel syndrome (ORPHA:373, very frequent); Simpson-Golabi-Behmel syndrome type 1 (OMIM:312870, 11/13)
- GPC4: Simpson-Golabi-Behmel syndrome (ORPHA:373, very frequent)
- GPR101: Acromegaly (ORPHA:963, very frequent)
- GTF2I: Williams syndrome (ORPHA:904, very frequent)
- GTF2IRD1: Williams syndrome (ORPHA:904, very frequent)
- GTF2IRD2 (GTF2I repeat domain containing 2): Williams syndrome (ORPHA:904, very frequent)
- GTPBP1: neurodevelopmental disorder with characteristic facial and ectodermal features and tetraparesis 1 (OMIM:620888, 2/3)
- GTPBP2: Jaberi-Elahi syndrome (OMIM:617988, 11/14)
- GUSB: mucopolysaccharidosis type 7 (OMIM:253220, 16/25)
- HELLS (helicase, lymphoid specific): ICF syndrome (ORPHA:2268, occasional)
- HESX1: Hypothyroidism due to deficient transcription factors involved in pituitary development or function (ORPHA:226307, frequent)
- HEXB: Sandhoff disease (OMIM:268800)
- HNRNPK: Neurodevelopmental disorder-craniofacial dysmorphism-cardiac defect-skeletal anomalies syndrome due to a point mutation (ORPHA:453504, frequent); Neurodevelopmental disorder-craniofacial dysmorphism-cardiac defect-skeletal anomalies syndrome due to 9q21.3 microdeletion (ORPHA:352665, frequent)
- HRAS: Costello syndrome (ORPHA:3071, frequent); Costello syndrome (OMIM:218040)
- HS2ST1: neurofacioskeletal syndrome with or without renal agenesis (OMIM:619194, 1/4)
- HYMAI: Transient neonatal diabetes mellitus (ORPHA:99886, frequent); Paternal uniparental disomy of chromosome 6 syndrome (ORPHA:96191, very frequent)
- IDS: mucopolysaccharidosis type 2 (OMIM:309900)
- IDUA: Hurler syndrome (OMIM:607014, 1/1); Hurler syndrome (ORPHA:93473, frequent)
- IFT140: short-rib thoracic dysplasia 9 with or without polydactyly (OMIM:266920, 1/1)
- IGF2: Beckwith-Wiedemann syndrome (OMIM:130650)
- IL6ST: hyper-IgE recurrent infection syndrome 4, autosomal recessive (OMIM:618523, 1/1)
- INPP5E: Joubert syndrome 1 (OMIM:213300)
- INSR: Rabson-Mendenhall syndrome (ORPHA:769, occasional)
- IPO8: VISS syndrome (OMIM:619472, 1/9)
- IYD: Familial thyroid dyshormonogenesis (ORPHA:95716, occasional)
- KCNH1: Zimmermann-Laband syndrome (ORPHA:3473, occasional)
- KCNH5: developmental and epileptic encephalopathy 112 (OMIM:620537, 1/1)
- KCNJ11: Transient neonatal diabetes mellitus (ORPHA:99886, frequent)
- KCNMA1: Liang-Wang syndrome (OMIM:618729, 3/9)
- KCNN3: Zimmermann-Laband syndrome (ORPHA:3473, occasional)
- KCNQ1: Beckwith-Wiedemann syndrome (OMIM:130650)
- KCNQ1OT1 (KCNQ1 opposite strand/antisense transcript 1): Beckwith-Wiedemann syndrome (OMIM:130650)
- KDM2B: neurodevelopmental disorder with congenital cardiac defects and variable renal and ocular abnormalities (OMIM:621474, 1/1)
- LAMA2: Laminin subunit alpha 2-related congenital muscular dystrophy (ORPHA:258, frequent)
- LHX3: Hypothyroidism due to deficient transcription factors involved in pituitary development or function (ORPHA:226307, frequent)
- LHX4: Hypothyroidism due to deficient transcription factors involved in pituitary development or function (ORPHA:226307, frequent)
- LIMK1: Williams syndrome (ORPHA:904, very frequent)
- LIMS2: autosomal recessive limb-girdle muscular dystrophy type 2W (OMIM:616827)
- LRRC7: autosomal dominant intellectual developmental disorder 77 (OMIM:621415, 1/2)
- MAN2B1: Alpha-mannosidosis, infantile form (ORPHA:309282, occasional); Alpha-mannosidosis, adult form (ORPHA:309288, occasional); alpha-mannosidosis (OMIM:248500)
- MAN2C1: congenital disorder of deglycosylation 2 (OMIM:619775, 1/5)
- MBD5: intellectual developmental disorder, autosomal dominant 1 (OMIM:156200, 1/2)
- MED13L (mediator complex subunit 13L): Developmental delay-facial dysmorphism syndrome due to MED13L deficiency (ORPHA:369891, frequent); cardiac anomalies - developmental delay - facial dysmorphism syndrome (OMIM:616789)
- MEG3: Kagami-Ogata syndrome due to maternal 14q32.2 microdeletion (ORPHA:254528, occasional); Kagami-Ogata syndrome due to paternal uniparental disomy of chromosome 14 (ORPHA:96334, frequent)
- METTL27 (methyltransferase like 27): Williams syndrome (ORPHA:904, very frequent)
- MFN2: multiple symmetric lipomatosis (OMIM:151800, 1/2)
- MT-TE: Mitochondrial myopathy with reversible cytochrome C oxidase deficiency (ORPHA:254864, occasional)
- NCF1: Williams syndrome (ORPHA:904, very frequent)
- NEK9: NEK9-related lethal skeletal dysplasia (OMIM:617022, 1/4)
- NKX2-1: Athyreosis (ORPHA:95713, very frequent)
- NKX2-5: Athyreosis (ORPHA:95713, very frequent); Thyroid ectopia (ORPHA:95712, very frequent)
- PAX8: hypothyroidism, congenital, nongoitrous, 2 (OMIM:218700); Thyroid hypoplasia (ORPHA:95720, very frequent); Athyreosis (ORPHA:95713, very frequent); 1 more
- PEX1: peroxisome biogenesis disorder 1A (Zellweger) (OMIM:214100)
- PIGS (phosphatidylinositol glycan anchor biosynthesis class S): glycosylphosphatidylinositol biosynthesis defect 18 (OMIM:618143, 4/4)
- PIGW (phosphatidylinositol glycan anchor biosynthesis class W): hyperphosphatasia with intellectual disability syndrome 5 (OMIM:616025)
- PIK3C2A: oculocerebrodental syndrome (OMIM:618440)
- PIK3CA: Congenital infiltrating lipomatosis of the face (ORPHA:583097, frequent)
- PLAGL1: Transient neonatal diabetes mellitus (ORPHA:99886, frequent); Paternal uniparental disomy of chromosome 6 syndrome (ORPHA:96191, very frequent)
- POGZ: intellectual disability-microcephaly-strabismus-behavioral abnormalities syndrome (OMIM:616364, 6/14)
- POMGNT1: Congenital muscular dystrophy with cerebellar involvement (ORPHA:370959, frequent)
- POMK: Congenital muscular dystrophy with cerebellar involvement (ORPHA:370959, frequent)
- POMT1: Congenital muscular dystrophy with cerebellar involvement (ORPHA:370959, frequent); muscular dystrophy-dystroglycanopathy (congenital with impaired intellectual development), type B, 1 (OMIM:613155, 2/3)
- POMT2: Congenital muscular dystrophy with cerebellar involvement (ORPHA:370959, frequent); muscular dystrophy-dystroglycanopathy (congenital with brain and eye anomalies), type A2 (OMIM:613150); muscular dystrophy-dystroglycanopathy (congenital with impaired intellectual development), type B, 2 (OMIM:613156)
- POP1: anauxetic dysplasia 2 (OMIM:617396, occasional)
- POU1F1: Hypothyroidism due to deficient transcription factors involved in pituitary development or function (ORPHA:226307, frequent); pituitary hormone deficiency, combined, 1 (OMIM:613038)
- PQBP1: X-linked intellectual disability, Golabi-Ito-Hall type (ORPHA:93947, very frequent)
- PRKAG2: lethal congenital glycogen storage disease of heart (OMIM:261740, 2/5)
- PROP1: Hypothyroidism due to deficient transcription factors involved in pituitary development or function (ORPHA:226307, frequent)
- PSMB8: proteasome-associated autoinflammatory syndrome 1 (OMIM:256040, 5/15)
- PTEN: Cowden syndrome (ORPHA:201, frequent); Lhermitte-Duclos disease (ORPHA:65285, very frequent)
- RFC2: Williams syndrome (ORPHA:904, very frequent)
- RMRP: anauxetic dysplasia 1 (OMIM:607095, 2/2)
- RNF125: Tenorio syndrome (OMIM:616260, 2/6)
- RNU2-2: developmental and epileptic encephalopathy 119 (OMIM:621304, 1/1)
- RNU4-2: neurodevelopmental disorder with hypotonia, brain anomalies, distinctive facies, and absent language (OMIM:620851, 5/50)
- ROR2: autosomal recessive Robinow syndrome (OMIM:268310)
- RTL1: Kagami-Ogata syndrome due to maternal 14q32.2 microdeletion (ORPHA:254528, occasional); Kagami-Ogata syndrome due to paternal uniparental disomy of chromosome 14 (ORPHA:96334, frequent)
- SAA1: AA amyloidosis (ORPHA:85445, very rare)
- SETBP1: Schinzel-Giedion midface retraction syndrome (OMIM:269150); Schinzel-Giedion syndrome (ORPHA:798, frequent)
- SGCG: Gamma-sarcoglycan-related limb-girdle muscular dystrophy R5 (ORPHA:353, frequent)
- SLC26A4: Thyroid hypoplasia (ORPHA:95720, very frequent); Athyreosis (ORPHA:95713, very frequent)
- SLC5A5: Familial thyroid dyshormonogenesis (ORPHA:95716, occasional); thyroid dyshormonogenesis 1 (OMIM:274400)
- SMARCA4: intellectual disability, autosomal dominant 16 (OMIM:614609)
- SMARCB1: intellectual disability, autosomal dominant 15 (OMIM:614608, 3/4)
- SMPD1: Chronic neurovisceral acid sphingomyelinase deficiency (ORPHA:618891, very rare)
- SNIP1: psychomotor retardation, epilepsy, and craniofacial dysmorphism (OMIM:614501)
- SNX14: Intellectual disability-coarse face-macrocephaly-cerebellar hypotrophy syndrome (ORPHA:397709, frequent); autosomal recessive spinocerebellar ataxia 20 (OMIM:616354, 12/22)
- STX1A: Williams syndrome (ORPHA:904, very frequent)
- TBCK: hypotonia, infantile, with psychomotor retardation and characteristic facies 3 (OMIM:616900, 14/34); TBCK-related encephalopathy-severe hypotonia-craniofacial dysmorphism syndrome (ORPHA:488632, occasional)
- TBL2: Williams syndrome (ORPHA:904, very frequent)
- TG: Familial thyroid dyshormonogenesis (ORPHA:95716, occasional)
- THRA: congenital nongoitrous hypothyroidism 6 (OMIM:614450)
- TMEM270: Williams syndrome (ORPHA:904, very frequent)
- TPO: Familial thyroid dyshormonogenesis (ORPHA:95716, occasional)
- TRA2B: Ramond-Elliott neurodevelopmental syndrome (OMIM:621421, 1/1)
- TRAF3IP2: candidiasis, familial, 8 (OMIM:615527, 1/2)
- TRMU: Mitochondrial myopathy with reversible cytochrome C oxidase deficiency (ORPHA:254864, occasional)
- TSHB: Isolated thyroid-stimulating hormone deficiency (ORPHA:90674, frequent); isolated thyroid-stimulating hormone deficiency (OMIM:275100, 2/3)
- TSHR: Hypothyroidism due to TSH receptor mutations (ORPHA:90673, occasional); Thyroid hypoplasia (ORPHA:95720, very frequent); Athyreosis (ORPHA:95713, very frequent)
- UBE3A: Angelman syndrome (OMIM:105830)
- UHRF1: ICF syndrome (ORPHA:2268, occasional)
- VPS33A: mucopolysaccharidosis-plus syndrome (OMIM:617303, 11/12); Mucopolysaccharidosis-like syndrome with congenital heart defects and hematopoietic disorders (ORPHA:505248, frequent)
- VPS37D: Williams syndrome (ORPHA:904, very frequent)
- WNT5A (Wnt family member 5A): autosomal dominant Robinow syndrome 1 (OMIM:180700)
- ZBTB24: ICF syndrome (ORPHA:2268, occasional)
- ZFP57: Transient neonatal diabetes mellitus (ORPHA:99886, frequent)
- ZFX: intellectual developmental disorder, X-linked, syndromic 37 (OMIM:301118, 9/18)

Genes in whose patients this phenotype was looked for and not seen (2):
- ARID2 (AT-rich interaction domain 2): Coffin-Siris syndrome 6 (OMIM:617808, 0/2)
- LARGE1 (LARGE xylosyl- and glucuronyltransferase 1): muscular dystrophy-dystroglycanopathy type B6 (OMIM:608840, 0/1)
